# Paraspeckles (GO:0042382)

Organism: Homo sapiens
Source: Enrichr library GO Cellular Component 2026
Set type: genes annotated to a Gene Ontology cellular component
Resource: http://www.geneontology.org/

Genes (9):
- CPSF6 (cleavage and polyadenylation specific factor 6)
- ALKBH5 (alkB homolog 5, RNA demethylase)
- PSPC1 (paraspeckle component 1)
- HNRNPM (heterogeneous nuclear ribonucleoprotein M)
- NONO (non-POU domain containing octamer binding)
- BCL11A (BCL11 transcription factor A)
- SFPQ (splicing factor proline and glutamine rich)
- NUDT21 (nudix hydrolase 21)
- BCL6 (BCL6 transcription repressor)
